male germ cell proliferation
Homo sapiens, Gene Ontology annotations

The multiplication or reproduction of male germ cells, resulting in the expansion of a cell population.

Identifier: GO:0002176
Parent terms: is a germ cell proliferation
Aspect: biological process
Evidence codes: IEA electronic annotation; ISS sequence or structural similarity

Genes annotated directly (1):
- DMRT1 (doublesex and mab-3 related transcription factor 1): involved in, ISS; IEA
